Organism: Mus musculus
Source: Enrichr library Allen Brain Atlas 10x scRNA 2021
Set type: marker genes of a cell type
Resource: https://portal.brain-map.org/

Up-regulated or higher (39):
Kantr, Htr2a, Slc16a10, 4930570B17Rik, Amotl1, AC129186.1, Mecr, Cep112, 1500009L16Rik, Osbpl10, Acvr2a, Inpp5a, Pde1b, Kcnn3, Gfra4, Oprm1, Wdr6, Ndn, Focad, Sh3gl3, N4bp2l1, Dip2a, Cobll1, Tmem158, Htr1b,
Nampt, Ctxn2, Rcn2, Hipk2, Gm42669, Mapk3, Lrrtm2, Picalm, Chga, Ypel2, Smim45, Adk, Gm47872, Osbp2

Down-regulated or lower (13):
Camk2n1 Clstn2 Cntn3 Csrnp3 Epha6 Itpka Magi1 Nebl Plxna4 Rapgef4 Rasgrf1 Runx1t1 Tcf4

Set: Mouse 344 L6b RHP
